GO term: 4-hydroxy-3-methoxy-5-polyprenylbenzoate decarboxylase activity
Species: Xenopus tropicalis
Database: Gene Ontology annotations
Description: Catalysis of the reaction: a 4-hydroxy-3-methoxy-5-(all-trans-polyprenyl)benzoate + H+ = a 2-methoxy-6-(all-trans-polyprenyl)phenol + CO2.
Identifier: GO:0120539
Parent terms: is a carboxy-lyase activity
Aspect: molecular function
Evidence codes: IBA biological aspect of ancestor; IEA electronic annotation; ISS sequence or structural similarity

Genes annotated directly (1):
- coq4 (coenzyme Q4): enables, IEA; ISS; IBA
